Gene list: Cercopithecine betaherpesvirus 5 membrane glycoprotein UL141 (gene: UL141)
Species: Homo sapiens
Database: Enrichr library Virus-Host PPI P-HIPSTer 2020
Set type: human proteins that interact, or are predicted to interact, with a virus or viral protein
Resource: http://phipster.org/

Genes (34):
ATM, B2M, BAG3, BRCA1, CD8A, CTNNB1, EGFR, ELAVL1, ESR1, FN1, GRB2, ITGA4, LILRB1, PFAS, PSMD4, RAD23B, RB1, RBL1, RBL2, SFN, SRC, STAT1, STAT3, TNFRSF10B, TTN,
UBC, UBD, VCAM1, YWHAB, YWHAE, YWHAG, YWHAH, YWHAQ, YWHAZ
